Organism: Homo sapiens
Source: ChEA3 tissue library, cervix
Content: genes co-expressed with the factor in samples of this tissue

Co-expressed genes (300):
IGLV2-18 RAPGEFL1 ITPKC H3C11 TMPRSS4 H4C6 H4C13 RP11-402J7.2 IGHV4-31 IGHV2-26 NANOGP2 MUC4 IGLV5-45 TRAJ10 TNFRSF18 ELOA3DP SLC26A9 IGLV3-16 DUOX2 KLHDC7B SOX21 IGLV2-34 TRBV25-1 SOWAHB CCN4
PRSS22 TRAV8-6 H3C3 IQCF2 AC069513.1 AMN IGHV4-55 IGLVI-70 H2BC3 KRT16 EPS8L1 PLLP OR2I1 LBX1 IGKV1D-27 KIR2DP1 IGHV1-58 PPEF2 CLDN4 SYT8 IGHV2-5 RP11-191A15.2 SUSD4 IGLV7-43 KRT84
TRAJ33 TRAV4 RP11-706C16.13 C1QC IGHV7-40 H3C12 ABCA13 CYP2B7P IGLV1-36 RP11-191A15.1 ARHGEF34P RP11-1094M14.8 IGHV3-15 CX3CL1 IGHA1 AQP7P1 PLEKHG7 DUOXA1 E2F3P1 IGHV3-30 MYH14 VWA1 IGKV1-37 H1-3 IGHV3-13
STAB1 RP11-343B22.2 S100A9 GPR15 CCR8 FAM163B SIGLEC1 RUFY4 DTX2P1 TYMP ELOA3P PLCH1 TRBV2 RP11-1166P10.8 GIMAP1-GIMAP5 APOL1 VN1R21P SERPINB3 RP11-83M16.4 ZFHX3 NOTCH3 OR52N1 TRAJ12 TRAJ45 HMGN1P36
SHC2 RP11-639F1.3 TRAJ40 FGFR3 RP11-427P5.2 TRAJ50 EPHB3 CH17-262H11.1 PML TAP1 PLXNB3 CAPN13 PRELID3BP6 ELOA3BP IGLV3-10 ST14 FUT3 CD3E CASZ1 NRSN1 IGLV1-40 ZBTB7C IGHV1-18 IGHV3-33 OR56B1
LLNLF-176F2.1 TRBV5-1 CEP170B TRBJ1-5 TGM1 IGKV2-28 UBA7 RP11-731D1.3 CTSD DUOX1 ZAP70 DTX2 TMEM278 LYNX1 C1QA FP325317.1 TMC8 ZNF750 A2ML1 DUOXA2 C11orf21 HOXB1 IGHV3-73 DOC2B IGHV7-56
LCN1P1 REC8 IGHV3-63 TRAJ25 RHCG TRBJ1-6 DBNL LY6D ALS2CL XAGE1A RP11-216P6.2 ADAM8 FCGBP NECTIN1 MUC5AC TRAV17 TOLLIP TRBV5-6 IGKV1D-16 MICALL2 HCG4P11 TRBV7-3 CD5 TRBV7-6 VILL
ARHGEF5 CALB2 RIN3 PTP4A3 LLNLF-173C4.2 AC233755.2 IGLV2-11 MXRA5 TRAV3 IGHA2 HS6ST1 VANGL2 SERPINB13 SLCO2B1 IGHV4-28 IGHV3-74 TRAV8-4 PLEKHM1 TNRC18 MAP3K6 H2BC9 H4C11 ADH7 ESAM IGHV1-3
IGHJ3 TEX55 DSG3 RP11-185O21.1 PADI1 SPEG IGHV5-51 ARHGAP23 SALL4P7 HLA-B B3GNT8 IGHV3-21 IGLC2 IGHG4 IGKV3-11 GRAP2 MICALL1 TGFB1 PRKD2 CCDC88C IGHG3 GPSM3 RP11-120K18.3 CEACAM5 HLA-E
IGLV1-47 FOXQ1 CRYBG2 TRBJ2-6 B4GALNT3 IGLV4-69 SDCBP2 PKP3 WARS1 RP11-43D4.2 IGHV3OR15-7 TNFAIP2 SIT1 CERS3 TGM2 CD6 BUB1B-PAK6 PKP1 TRBJ2-2 RP11-747H7.1 IGLV3-25 TCF3P1 TRAJ7 PLEKHG5 TRDV1
RP3-509L4.3 AKR1E2 CDC42EP4 ACP5 HS3ST4 CSF3 APLNR IGHV3-7 TRBJ1-4 ARHGAP27 NOTCH1 DYSF CXCL17 MGAT3 IGHV3OR16-8 SH3TC1 IGKV3-15 RP11-444B24.2 IGKV2D-40 TNFRSF4 AC233755.1 IGHV3-72 CTD-2193P3.1 GAPDHP54 ADAMTS2
COL18A1 SPOCK2 IGHV3-75 PTX3 RP11-404F10.6 TLX2 LIMD2 IGLV1-44 PPP1R16B TRAJ6 TRBV20-1 RP11-812E19.9 CLCA2 H2BC17 RELB SLC17A9 ST6GAL1 TTC22 LCN6 NLRC5 MOGAT2 IGKV3-7 ALDH1L1 TRBV4-3 CEACAM21

Transcription factor: SIX6 (SIX homeobox 6)
